microRNA set: DNA repair-dependent chromatin remodeling (GO:0140861)
Species: Mus musculus
Database: miEAA, GO Annotations indirect mature

microRNAs (10):
mmu-miR-669a-5p mmu-miR-30e-5p mmu-miR-425-5p mmu-miR-669f-5p mmu-miR-669l-5p mmu-miR-669p-5p mmu-miR-7b-5p mmu-miR-223-3p mmu-miR-544-5p mmu-miR-17-5p
